microRNA set: cytosolic small ribosomal subunit
Species: Mus musculus
Database: miEAA, miRPathDB GO Cellular component mature

microRNAs (4):
- mmu-miR-1839-5p
- mmu-miR-331-5p
- mmu-miR-196b-5p
- mmu-miR-196a-5p
